# mRNA binding

Organism: Escherichia coli K-12
Source: Gene Ontology annotations
Aspect: molecular function
Evidence codes: EXP inferred from experiment; IBA biological aspect of ancestor; IDA direct assay; IEA electronic annotation; NAS non-traceable author statement

Binding to messenger RNA (mRNA), an intermediate molecule between DNA and protein. mRNA includes UTR and coding sequences, but does not contain introns.

Genes annotated directly (14):
- rpsG (30S ribosomal subunit protein S7): enables, IDA PMID:17027976; IDA PMID:7016341; IDA PMID:8289236; IBA
- rpsA (30S ribosomal subunit protein S1): enables, IDA PMID:16890206; IDA PMID:29247757; IBA
- rplA (50S ribosomal subunit protein L1): enables, IBA
- rplM (50S ribosomal subunit protein L13): enables, IBA; IEA
- rsmA (16S rRNA (A(1518)/A(1519))-N(6)-dimethyltransferase): enables, IDA PMID:2500421
- acnB (AcnB): enables, IDA PMID:10589714; IDA PMID:15882410
- acnA (aconitate hydratase 1): enables, IDA PMID:10589714
- rplT (50S ribosomal subunit protein L20): enables, IDA PMID:12840018
- rpsC (30S ribosomal subunit protein S3): enables, IEA
- hicA (mRNA interferase toxin HicA): enables, IEA
- accD (acetyl-CoA carboxyltransferase subunit beta): enables, IDA PMID:19965770
- rplL (50S ribosomal subunit protein L12): enables, IBA
- yhgF (RNA-binding protein YhgF): enables, EXP PMID:36987847; IBA; IEA
- proQ (RNA chaperone ProQ): enables, IDA PMID:24205389

Complexes and other annotated entities (1):
- 30S small ribosomal subunit: enables, NAS PMID:4897206

Further genes annotated to more specific terms (9):
thrS, rpsD, csrA, qorA, rplD, rpsR, ibpA, selB, rpsF

Identifier: GO:0003729
Parent terms: is a RNA binding
Child terms with annotated genes: mRNA 3'-UTR binding (4); iron-responsive element binding (1); selenocysteine insertion sequence binding (1); mRNA 5'-UTR binding (8)
